# Enterovirus C RNA-directed RNA polymerase

Organism: Homo sapiens
Source: Enrichr library Virus-Host PPI P-HIPSTer 2020
Set type: human proteins that interact, or are predicted to interact, with a virus or viral protein
Resource: http://phipster.org/

Genes (25):
- APP (amyloid beta precursor protein)
- BAG3 (BAG cochaperone 3)
- BRCA1 (BRCA1 DNA repair associated)
- CD8A (CD8 subunit alpha)
- CDK2 (cyclin dependent kinase 2)
- CUL1 (cullin 1)
- CUL3 (cullin 3)
- EGFR (epidermal growth factor receptor)
- GRB2 (growth factor receptor bound protein 2)
- GSK3B (glycogen synthase kinase 3 beta)
- HDAC1 (histone deacetylase 1)
- HSPA4 (heat shock protein family A (Hsp70) member 4)
- ICAM1 (intercellular adhesion molecule 1)
- NPM1 (nucleophosmin 1)
- PVR (PVR cell adhesion molecule)
- SFN (stratifin)
- SQSTM1 (sequestosome 1)
- STAT3 (signal transducer and activator of transcription 3)
- TP53 (tumor protein p53)
- TRIB3 (tribbles pseudokinase 3)
- YWHAB (tyrosine 3-monooxygenase/tryptophan 5-monooxygenase activation protein beta)
- YWHAG (tyrosine 3-monooxygenase/tryptophan 5-monooxygenase activation protein gamma)
- YWHAH (tyrosine 3-monooxygenase/tryptophan 5-monooxygenase activation protein eta)
- YWHAQ (tyrosine 3-monooxygenase/tryptophan 5-monooxygenase activation protein theta)
- YWHAZ (tyrosine 3-monooxygenase/tryptophan 5-monooxygenase activation protein zeta)
